Organism: Homo sapiens
Source: Enrichr library PhenGenI Association 2021
Set type: genes mapped to variants associated with a trait
Resource: https://www.ncbi.nlm.nih.gov/gap/phegeni

Genes (17):
CYP7B1, GSDMC, HDAC9, KLHL22, KLHL42, MIR3686, NRG3, PTHLH, RD3, RPA2P2, RPL31P41, RPL7AP14, SERF1AP1, SLC30A1, SRC, TENM4, TERF1P3

Set: Retinal Diseases
